# cellular response to sterol

Organism: Homo sapiens
Source: miEAA, miRPathDB GO Biological process mature

microRNAs (3):
- hsa-miR-218-5p
- hsa-miR-33b-5p
- hsa-miR-92a-3p
